Organism: Saccharomyces cerevisiae S288C
Source: Saccharomyces Genome Database phenotype annotations

Genes whose perturbation gives this phenotype (12):
- MCK1 (serine/threonine/tyrosine protein kinase MCK1): null, classical genetics, alpha-factor block release, decreased accumulation of Mih1p phosphoforms, between 45-60 min. post release and at the end of mito PMID:22918234
- SPO12 (Spo12p): null, classical genetics, alpha-factor block release, phosphorylation of Net1p on T212 is delayed by 10-20 minutes in synchronized cells relative to wt PMID:15273393
- GPI8 (GPI-anchor transamidase): overexpression, classical genetics, delay in the accumulation of the mature 125 kD form the immature 105 kDa ER form of Gas1p due to a d PMID:10727241
- GPI16 (GPI-anchor transamidase subunit GPI16): repressible, classical genetics, accumulation of a 105 kDa immature, unprocessed, ER form of Gas1p as the result of a delay in GPI an PMID:11598210
- CKS1 (cyclin-dependent protein kinase regulatory subunit CKS1): reduction of function, classical genetics, variant defective in binding phosphothreonine results in a slower rate of Whi5p phosphorylation rela PMID:38749424
- TEL2 (Tel2p): conditional, classical genetics, permissive temperature (30°C) | alpha factor arrested cells , delayed phosphorylation PMID:18334620; conditional, classical genetics, permissive temperature (30°C) | alpha factor arrested cells , significantly delayed phosphorylation PMID:18334620
- SLK19 (Slk19p): null, classical genetics, alpha-factor block release, phosphorylation of Net1p on T212 is delayed by 10-20 minutes in synchronized cells relative to wt PMID:15273393
- AIM44 (Aim44p): null, classical genetics, alpha factor block release, delay in Hof1p phosphorylation from 75 to 90 min after release and delay in dephosphorylation from 1 PMID:24451263
- GLC7 (type 1 serine/threonine-protein phosphatase catalytic subunit GLC7): conditional, classical genetics, permissive temperature (25°C) | nocodazole block release, dephosphorylation of Bnr1p is delayed PMID:26771880
- GTR1 (Rag GTPase GTR1): null, classical genetics, nitrogen starvation | L-glutamine (3mM), delayed and marginally weaker glutamine stimulated TORC1 activation, based on the phosphorylation of PMID:29698392
- REF2 (RNA-processing protein REF2): null, classical genetics, nocodazole block release, dephosphorylation of Bnr1p is delayed PMID:26771880
- MRS6 (GTPase-activating protein MRS6): overexpression, classical genetics, galactose (2%), delayed onset of induction of Kss1p phosphorylation but sustained longer (12 hrs compared to 7 hrs)  PMID:33335117

Further genes annotated to more specific terms (1):
OPT1

Phenotype: protein/peptide modification: delayed
The covalent modification of a specified protein.
Child terms with annotated genes: protein/peptide modification: delayed (glutathione) (1)
